Compounds and their targets, Probes & Drugs
Organism: Homo sapiens

PD136699: EGFR (covalent; biochemical pActivity 7.77)
PD137198: EGFR (covalent; biochemical pActivity 7.77; cellular pActivity 5.76); ERBB3 (cellular pActivity 8.05)
PD135034: EGFR (covalent; biochemical pActivity 7.78; cellular pActivity 6.54); ERBB2 (covalent; biochemical pActivity 6.9; cellular pActivity 6.9)
PD135720: EGFR (covalent; biochemical pActivity 7.78; cellular pActivity 6.71)
PD136695: EGFR (covalent; biochemical pActivity 7.79)
PD136685: EGFR (covalent; biochemical pActivity 7.82)
PD138555: EGFR (covalent; biochemical pActivity 7.82; cellular pActivity 6.15)
PD138474: EGFR (covalent; biochemical pActivity 7.82; cellular pActivity 7.82)
PD168180: EGFR (covalent; biochemical pActivity 7.83); BTK (cellular pActivity 7.89)
PD137172: EGFR (covalent; biochemical pActivity 7.84)
PD136660: EGFR (covalent; biochemical pActivity 7.85); BLK (biochemical pActivity 7.08); FLT3 (biochemical pActivity 5.86)
PD168176: EGFR (covalent; biochemical pActivity 7.85); ERBB2 (cellular pActivity 7.85)
PD168212: EGFR (covalent; biochemical pActivity 7.85); ERBB2 (cellular pActivity 7.85)
PD168217: EGFR (covalent; biochemical pActivity 7.85); ERBB2 (cellular pActivity 7.85)
PD168225: EGFR (covalent; biochemical pActivity 7.85); ERBB2 (cellular pActivity 7.85)
PD082270: EGFR (covalent; biochemical pActivity 7.85); ERBB2 (covalent; biochemical pActivity 6.38)
PD138737: EGFR (covalent; biochemical pActivity 7.85; cellular pActivity 7.85)
PD138745: EGFR (covalent; biochemical pActivity 7.85; cellular pActivity 7.85)
PD235242: EGFR (covalent; biochemical pActivity 7.85; cellular pActivity 7.85)
PD135431: EGFR (covalent; biochemical pActivity 7.86; cellular pActivity 6.92)
PD135707: EGFR (covalent; biochemical pActivity 7.88; cellular pActivity 7.19)
PD136661: EGFR (covalent; biochemical pActivity 7.89); BLK (biochemical pActivity 7.01); FLT3 (biochemical pActivity 5.89)
PD168189: EGFR (covalent; biochemical pActivity 7.89); ERBB2 (cellular pActivity 7.89)
PD168222: EGFR (covalent; biochemical pActivity 7.89); ERBB2 (cellular pActivity 7.89)
PD135710: EGFR (covalent; biochemical pActivity 7.8; cellular pActivity 6.97); ERBB2 (cellular pActivity 6.96)
PD137267: EGFR (covalent; biochemical pActivity 7.8; cellular pActivity 7.69); ERBB4 (covalent; biochemical pActivity 8.52; cellular pActivity 8.52); ERBB2 (covalent; biochemical pActivity 7.72; cellular pActivity 7.72)
PD138738: EGFR (covalent; biochemical pActivity 7.8; cellular pActivity 7.8)
PD136527: EGFR (covalent; biochemical pActivity 7.9)
PD136659: EGFR (covalent; biochemical pActivity 7.9); FLT3 (biochemical pActivity 5.36); BLK (biochemical pActivity 6.83)
PD135340: EGFR (covalent; biochemical pActivity 7.91; cellular pActivity 6.71)
PD138660: EGFR (covalent; biochemical pActivity 7.91; cellular pActivity 7.91)
PD168178: EGFR (covalent; biochemical pActivity 7.92); ERBB2 (cellular pActivity 7.92)
PD138741: EGFR (covalent; biochemical pActivity 7.92; cellular pActivity 7.92)
PD136658: EGFR (covalent; biochemical pActivity 7.93); BLK (biochemical pActivity 7.12); FLT3 (biochemical pActivity 5.75)
PD135298: EGFR (covalent; biochemical pActivity 7.93; cellular pActivity 7.05)
PD137092: EGFR (covalent; biochemical pActivity 7.94; cellular pActivity 8.15)
PD136649: EGFR (covalent; biochemical pActivity 7.95); FLT3 (biochemical pActivity 5.64); BLK (biochemical pActivity 6.91)
PD136019: EGFR (covalent; biochemical pActivity 7.96); ERBB2 (covalent; biochemical pActivity 8.0)
PD137552: EGFR (covalent; biochemical pActivity 7.98)
PD137164: EGFR (covalent; biochemical pActivity 7.99)
